signaling receptor ligand precursor processing
Gallus gallus, Gene Ontology annotations

The cleavage of a peptide bond in a precursor form of a signaling receptor ligand, resulting in the mature (active) form of the ligand.

Identifier: GO:0140448
Parent terms: is a protein processing
Child terms with annotated genes: peptide hormone processing (20); cytokine precursor processing (3)
Aspect: biological process
Evidence codes: IBA biological aspect of ancestor; IEA electronic annotation

Genes annotated directly (4):
- ADAM10 (ADAM metallopeptidase domain 10): involved in, IEA
- ADAM17 (ADAM metallopeptidase domain 17): involved in, IEA
- BACE1 (beta-secretase 1): involved in, IEA
- MEP1A (meprin A subunit alpha): involved in, IBA

Further genes annotated to more specific terms (19):
ACE, ANPEP, ATP6AP2, CORIN, ECE1, ECE2, ENPEP, FURIN, P4HB, PCSK1, PCSK2, PCSK5, PCSK6, PRCP, PREP, REN, SCG5, SLC30A8, YIPF5
